BL1756 (MED23)
Homo sapiens, Harmonizome dataset NURSA Protein Complexes

Set type: protein complex
Association: protein-protein complex associations by identification of protein in complex recovered using IP-MS
Measurement: protein complex by immuno-precipitation followed by mass spectrometry

Genes (97):
- ACTB (actin beta)
- ACTC1 (actin alpha cardiac muscle 1)
- APLP2 (amyloid beta precursor like protein 2)
- BAG2 (BAG cochaperone 2)
- BTBD10 (BTB domain containing 10)
- C4B (complement C4B (Chido/Rodgers blood group))
- CAND1 (cullin associated and neddylation dissociated 1)
- CCT5 (chaperonin containing TCP1 subunit 5)
- CLTC (clathrin heavy chain)
- CUL2 (cullin 2)
- DDX21 (DExD-box helicase 21)
- DDX39A (DExD-box helicase 39A)
- DDX3X (DEAD-box helicase 3 X-linked)
- DDX3Y (DEAD-box helicase 3 Y-linked)
- DDX5 (DEAD-box helicase 5)
- DDX52 (DExD-box helicase 52)
- DNAJA1 (DnaJ heat shock protein family (Hsp40) member A1)
- DSP (desmoplakin)
- EEF1A1 (eukaryotic translation elongation factor 1 alpha 1)
- EEF1A2 (eukaryotic translation elongation factor 1 alpha 2)
- EIF4A2 (eukaryotic translation initiation factor 4A2)
- EIF4A3 (eukaryotic translation initiation factor 4A3)
- FKBP15 (FKBP prolyl isomerase family member 15)
- FLNB (filamin B)
- FUBP1 (far upstream element binding protein 1)
- GAPDH (glyceraldehyde-3-phosphate dehydrogenase)
- GPI (glucose-6-phosphate isomerase)
- GTF2I (general transcription factor IIi)
- GTF3C4 (general transcription factor IIIC subunit 4)
- HCFC1 (host cell factor C1)
- HDAC1 (histone deacetylase 1)
- HNRNPA2B1 (heterogeneous nuclear ribonucleoprotein A2/B1)
- HNRNPD (heterogeneous nuclear ribonucleoprotein D)
- HNRNPK (heterogeneous nuclear ribonucleoprotein K)
- HNRNPM (heterogeneous nuclear ribonucleoprotein M)
- HNRNPR (heterogeneous nuclear ribonucleoprotein R)
- HNRNPU (heterogeneous nuclear ribonucleoprotein U)
- HSP90AA1 (heat shock protein 90 alpha family class A member 1)
- HSP90AB1 (heat shock protein 90 alpha family class B member 1)
- HSP90B1 (heat shock protein 90 beta family member 1)
- HSPA1B (heat shock protein family A (Hsp70) member 1B)
- HSPA1L (heat shock protein family A (Hsp70) member 1 like)
- HSPA5 (heat shock protein family A (Hsp70) member 5)
- HSPA6 (heat shock protein family A (Hsp70) member 6)
- HSPA8 (heat shock protein family A (Hsp70) member 8)
- IGFBP3 (insulin like growth factor binding protein 3)
- KCTD20 (potassium channel tetramerization domain containing 20)
- KIF23 (kinesin family member 23)
- KPNB1 (karyopherin subunit beta 1)
- LMNA (lamin A/C)
- MATR3 (matrin 3)
- MED17 (mediator complex subunit 17)
- MED20 (mediator complex subunit 20)
- MED23 (mediator complex subunit 23)
- MKI67 (marker of proliferation Ki-67)
- MRPS9 (mitochondrial ribosomal protein S9)
- MSN (moesin)
- NAT10 (N-acetyltransferase 10)
- NFX1 (nuclear transcription factor, X-box binding 1)
- NLRP9 (NLR family pyrin domain containing 9)
- NOLC1 (nucleolar and coiled-body phosphoprotein 1)
- NONO (non-POU domain containing octamer binding)
- NOP56 (NOP56 ribonucleoprotein)
- NUMA1 (nuclear mitotic apparatus protein 1)
- OXCT1 (3-oxoacid CoA-transferase 1)
- PARP1 (poly(ADP-ribose) polymerase 1)
- PCBP1 (poly(rC) binding protein 1)
- PFKP (phosphofructokinase, platelet)
- POLR1A (RNA polymerase I subunit A)
- POLR1B (RNA polymerase I subunit B)
- POLR1C (RNA polymerase I and III subunit C)
- POLR1E (RNA polymerase I subunit E)
- POLR1G (RNA polymerase I subunit G)
- PTBP1 (polypyrimidine tract binding protein 1)
- RACGAP1 (Rac GTPase activating protein 1)
- RANGAP1 (Ran GTPase activating protein 1)
- RBBP4 (RB binding protein 4, chromatin remodeling factor)
- RFC1 (replication factor C subunit 1)
- SFPQ (splicing factor proline and glutamine rich)
- SIMC1 (SUMO interacting motifs containing 1)
- SIN3A (SIN3 transcription regulator family member A)
- SMARCA4 (SWI/SNF related BAF chromatin remodeling complex subunit ATPase 4)
- SNRNP200 (small nuclear ribonucleoprotein U5 subunit 200)
- SYMPK (symplekin scaffold protein)
- TBL3 (transducin beta like 3)
- TCOF1 (treacle ribosome biogenesis factor 1)
- TKT (transketolase)
- TOP1 (DNA topoisomerase I)
- TOP2A (DNA topoisomerase II alpha)
- TOP2B (DNA topoisomerase II beta)
- TPI1 (triosephosphate isomerase 1)
- TUBA1B (tubulin alpha 1b)
- TUBA3E (tubulin alpha 3e)
- TUBB (tubulin beta class I)
- XRCC6 (X-ray repair cross complementing 6)
- YWHAB (tyrosine 3-monooxygenase/tryptophan 5-monooxygenase activation protein beta)
- YWHAE (tyrosine 3-monooxygenase/tryptophan 5-monooxygenase activation protein epsilon)
